# nuclear chromosome part (GO:0044454)

Organism: Drosophila melanogaster
Source: FlyEnrichr library GO Cellular Component 2018
Set type: genes annotated to a Gene Ontology cellular component

Genes (232):
Act5C, aly, Arp5, Arp8, Asx, aurA, aurB, barr, BEAF-32, Blm, bon, Brca2, Bre1, Brms1, Bub1, BubR1, Bx42, Caf1-55, caly, Cap-D2, Cap-D3, cav, Cdk12, Cdk9, Cenp-C,
CG10336, CG11970, CG12081, CG12659, CG14220, CG14803, CG15160, CG15356, CG17059, CG18004, CG1894, CG31917, CG32202, CG3430, CG3815, CG7379, CG8677, chm, Chrac-14, cid, Ctf4, d4, ddbt, Dna2, dom,
Drep4, dwg, e(y)3, E(z), eco, EndoGI, enok, esc, Hat1, HDAC1, Hira, His1:CG31617, His1:CG33801, His1:CG33804, His1:CG33807, His1:CG33810, His1:CG33813, His1:CG33816, His1:CG33819, His1:CG33822, His1:CG33825, His1:CG33828, His1:CG33831, His1:CG33834, His1:CG33837,
His1:CG33840, His1:CG33843, His1:CG33846, His1:CG33849, His1:CG33852, His1:CG33855, His1:CG33858, His1:CG33861, His1:CG33864, His2A:CG31618, His2A:CG33808, His2A:CG33814, His2A:CG33817, His2A:CG33820, His2A:CG33823, His2A:CG33826, His2A:CG33829, His2A:CG33832, His2A:CG33835, His2A:CG33838, His2A:CG33841, His2A:CG33844, His2A:CG33847, His2A:CG33850, His2A:CG33853,
His2A:CG33856, His2A:CG33859, His2A:CG33862, His2A:CG33865, His2Av, His2B:CG17949, His2B:CG33868, His2B:CG33870, His2B:CG33872, His2B:CG33874, His2B:CG33876, His2B:CG33878, His2B:CG33880, His2B:CG33882, His2B:CG33884, His2B:CG33886, His2B:CG33888, His2B:CG33890, His2B:CG33892, His2B:CG33894, His2B:CG33896, His2B:CG33898, His2B:CG33900, His2B:CG33902, His2B:CG33904,
His2B:CG33906, His2B:CG33908, His2B:CG33910, His3:CG31613, His3:CG33803, His3:CG33806, His3:CG33809, His3:CG33812, His3:CG33815, His3:CG33818, His3:CG33821, His3:CG33824, His3:CG33827, His3:CG33830, His3:CG33833, His3:CG33836, His3:CG33839, His3:CG33842, His3:CG33845, His3:CG33848, His3:CG33851, His3:CG33854, His3:CG33857, His3:CG33860, His3:CG33863,
His3:CG33866, HmgD, Hsc70-4, htk, Ino80, Irbp, Iswi, JIL-1, Jra, Kdm5, Ku80, Lpt, lwr, Marcal1, mei-P22, mei-S332, Mlh1, mms4, mof, Mps1, mre11, Mst77F, nbs, Nipped-B, Orc1,
Orc2, Orc3, Orc4, Orc5, Orc6, ord, pho, phol, PolA1, PolA2, PolD1, PolD2, PolE1, PolE2, Polr3G, pont, pps, Prim1, Prim2, ProtB, Psf1, Psf2, Psf3, Rad17, rad50,
Ravus, rept, RPA1, rump, SA1, Sap130, Sce, Sin3A, Sld5, Smyd5, SmydA-8, Snm1, Sse, stil, Su(var)205, Su(var)3-3, Su(z)12, Sumo, tbrd-2, tim, timeout, Tip60, tna, tomb, topi,
trem, tth, Ubc6, Utx, vilya, vtd, wuc
